ZNF382 (zinc finger protein 382)
Homo sapiens, ChEA3 tissue library, other lower GI

Content: genes co-expressed with the factor in samples of this tissue

Co-expressed genes (300):
C5AR2, ZNF26, MPV17L, SLC35E3, ZNF8, LIN28A, MEMO1, TRAPPC2, SNX29P2, YIPF4, PCNX2, ZNF383, RP11-346I3.2, MTO1, CNR2, LYPD5, SCRG1, EXPH5, PRXL2C, FBXL20, RNFT2, METTL2B, RBM22P2, CD200, GIGYF2,
C17orf75, ZBTB8A, ZBTB8B, ZNF283, BNIPL, NMNAT1, OPA3, RASEF, ARB2A, ZNF774, FUT1, ZNF791, ABCB5, USP8, CHST12, ZNF793, RP11-307A17.2, MAGI1, RNPC3, NPFFR1, METTL21A, DRAXIN, DNAL1, RP11-345J4.5, PCDHGB8P,
IFT54, AC074019.2, UPF2, GOSR1, BBOF1, C15orf40, AC025335.1, AK9, LARP1B, FBXO48, CEP104, ZNF850, DNAAF1, GDPGP1, SPRYD4, LRRFIP1, PNPT1, GMEB1, PGBD4, FAM227A, ZNF835, ATXN2, GFOD2, USP49, ACOT9,
PEX26, SMARCC1, ZNF556, ORC6, CXorf38, SCAND2P, ZNF620, FRMPD1, XPNPEP3, C2CD3, TBCCD1, ZNF567, HINFP, CCR4, SGO2, FBXO27, PHACTR4, ZFP42, TMPRSS3, RP11-567M21.3, CD28, ZMYND8, ZNF431, KBTBD12, ARHGEF38,
RP11-111M22.2, WHAMM, ZNF396, ZNF99, RP11-570L14.1, SRGAP3, CATSPERG, ZBTB25, ZKSCAN3, AC069542.1, E2F3P2, NANOG, ZNF891, RP11-358L22.2, HMGB1P5, ZNF554, CCNB3P1, CLIP1, ZNF844, ATP6V0A2, CCDC191, TTYH1, ZNF713, SRP19, RPL32P3,
UBE2Q2P1, AC110926.4, CICP27, CFAP97D1, MCPH1, ERC2, DHFR2, ZNF302, ST18, IHO1, CFAP221, F2RL3, CA5B, NOL9, GP6, CASP14, PABIR3, CCL16, DZANK1, RP4-569D19.5, HSPA4L, FAM110D, PTPN2, TRIM72, SAG,
MTDH, DYNC1I2, KIF6, TAF1D, OR7D2, HMGB1P39, HNRNPA1P54, CACNG8, KLK11, ZRSR2, DOCK8-AS1, ZNF200, DDX46, PCBD2, LRRC2, DYNC2I1, TNFRSF9, KIR3DX1, NUBPL, ZNF765, ARHGEF35, CCDC90B, HEBP2, AHI1, RPS6KA5,
ZPR1, CFAP251, GPAA1P2, CTB-167G5.6, ART3, ARID4B, MRPS17P1, RP11-566K19.12, BBS5, KRT8P15, RP11-383F6.1, AP006285.1, AP006285.2, TRIM73, CRTAM, P2RX5-TAX1BP3, CACNA1A, SLC25A33, MITD1, RHD, NSRP1, SNX22, NUGGC, KCNK6, ZNF570,
AC073065.3, OTUD7B, BTBD7P1, ODAD1, AAK1, VASH2, SERPINB10, ZNF724, RSPH3, TMEM68, DUSP28, ZNF611, RP4-701O16.5, BNIP3P28, TADA2A, EIF5B, MMACHC, PLIN5, HINT3, TMEM213, POLR1G, BDP1, MTA3, CTRC, TMEM192,
TMEM105, ZNF583, NEK5, LIN52, RP11-429P3.2, HRK, TSLIG3C, ZNF665, NETO2, ZNF483, FTLP14, NEUROD2, LRRIQ1, DRC8, ZNF506, LAIR1, CAPN12, CYP1A2, MGC2752, PTGES3L, ADAMTS6, GEMIN6, RSKR, PRRG3, RP11-162G10.1,
TMEM161B, TRIM41, GATAD1, ATAD3C, LYRM7, KIAA2012, KCNG4, ANKRD12, CYP3A43, WDR76, POLR1C, FAM177A1, DMAC2L, PRRC2C, STMND1, CDK11A, RASGRP3, VPS53, NEMF, RP11-10O17.1, SPRED3, SLC4A8, YTHDC1, ZIM3, DNAJC7,
MCF2L2, SLC36A2, ZNF675, HELB, VWA3A, FAM221A, CIMIP5, KIN, SSTR2, WDR12, RP11-229P13.2, GABPB2, NOS2P3, KIAA1958, RGSL1, LDHAL6A, METAP2, TIMM50, AFG2A, ZC3H13, LRCH3, CABYR, EXOSC6, C3orf62, GTF2IRD2
